hsa-miR-6778-3p
Homo sapiens, DIANA-TarBase v9

Targets supported by HITS-CLIP (35):
- ANKS1B (ankyrin repeat and sterile alpha motif domain containing 1B)
- AP3B1 (adaptor related protein complex 3 subunit beta 1)
- ARMCX5 (armadillo repeat containing X-linked 5)
- ATP8A1 (ATPase phospholipid transporting 8A1)
- BCAR3 (BCAR3 adaptor protein, NSP family member)
- CACNA1C (calcium voltage-gated channel subunit alpha1 C)
- CACNG3 (calcium voltage-gated channel auxiliary subunit gamma 3)
- CAMK2G (calcium/calmodulin dependent protein kinase II gamma)
- CEP120 (centrosomal protein 120)
- CHRDL1 (chordin like 1)
- EIF1AX (eukaryotic translation initiation factor 1A X-linked)
- ENG (endoglin)
- ENSG00000270149
- ENSG00000282034
- ENTPD6 (ectonucleoside triphosphate diphosphohydrolase 6)
- F11R (F11 receptor)
- GNAI2 (G protein subunit alpha i2)
- GSTP1 (glutathione S-transferase pi 1)
- HDLBP (high density lipoprotein binding protein)
- HECW2 (HECT, C2 and WW domain containing E3 ubiquitin protein ligase 2)
- JAK1 (Janus kinase 1)
- MROH1 (maestro heat like repeat family member 1)
- NTN4 (netrin 4)
- RCAN2 (regulator of calcineurin 2)
- RGP1 (RGP1 partner of RAB6A GEF complex)
- RINT1 (RAD50 interactor 1)
- SEMA6B (semaphorin 6B)
- SIL1 (SIL1 nucleotide exchange factor)
- SNRNP70 (small nuclear ribonucleoprotein U1 subunit 70)
- SNRPC (small nuclear ribonucleoprotein polypeptide C)
- SRCAP (Snf2 related CREBBP activator protein)
- SVIL (supervillin)
- SYNJ1 (synaptojanin 1)
- THOP1 (thimet oligopeptidase 1)
- USP8 (ubiquitin specific peptidase 8)
